# IGSF3

Organism: Homo sapiens
Source: miEAA, NPInter mature

microRNAs (5):
hsa-miR-1224-3p, hsa-miR-155-3p, hsa-miR-323a-3p, hsa-miR-378a-5p, hsa-miR-769-3p
